Organism: Xenopus tropicalis
Source: Alliance of Genome Resources disease annotations
Evidence codes: IEA electronic annotation

Associated genes (3):
- bsnd (barttin CLCNK-type chloride channel accessory beta subunit): implicated via orthology, IEA based on BSND (Hsa)
- clcnka (chloride channel protein ClC-Ka): implicated via orthology, IEA based on Clcnkb (Mmu)
- slc12a1 (solute carrier family 12 member 1): implicated via orthology, IEA based on SLC12A1 (Hsa)

Further genes annotated to more specific terms (2):
kcnj1, nsmce3

Disease: Bartter disease
A group of disorders caused by defective salt reabsorption in the ascending LOOP OF HENLE. It is characterized by severe salt-wasting, HYPOKALEMIA; HYPERCALCIURIA; metabolic ALKALOSIS, and hyper-reninemic HYPERALDOSTERONISM without HYPERTENSION. There are several subtypes including ones due to mutations in the renal specific SODIUM-POTASSIUM-CHLORIDE SYMPORTERS.
Identifier: DOID:445
Synonyms: aldosteronism with hyperplasia of the adrenal cortex; Bartter's Disease; Bartter's syndrome; Bartters Disease; Bartters syndrome; Bartter syndrome
Parent terms: is a monogenic disease; is a syndrome; is a primary hyperaldosteronism; is a renal tubular transport disease
Child terms with annotated genes: Bartter disease type 1 (1); Bartter disease type 2 (1); Bartter disease type 3 (1); Bartter disease type 4A (1); Bartter disease type 4b (1); Bartter disease type 5 (1)
